Organism: Bos taurus
Source: Gene Ontology annotations
Aspect: biological process
Evidence codes: IEA electronic annotation

Genes annotated directly (3):
- AMBRA1 (autophagy and beclin 1 regulator 1): involved in, IEA
- ATG14 (autophagy related 14): involved in, IEA
- GPS2 (G protein pathway suppressor 2): involved in, IEA

GO term: response to mitochondrial depolarisation
Any process that results in a change in state or activity of a cell (in terms of movement, secretion, enzyme production, gene expression, etc.) in response to the depolarization of one or more mitochondria.
Identifier: GO:0098780
Parent terms: is a cellular response to stress
